GO term: glycerol catabolic process
Species: Caenorhabditis elegans
Database: Gene Ontology annotations
Description: The chemical reactions and pathways resulting in the breakdown of glycerol, 1,2,3-propanetriol, a sweet, hygroscopic, viscous liquid, widely distributed in nature as a constituent of many lipids.
Identifier: GO:0019563
Synonyms: glycerol breakdown; glycerol catabolism; glycerol degradation
Parent terms: is a glycerol metabolic process; is a alditol catabolic process
Aspect: biological process
Evidence codes: IBA biological aspect of ancestor; IEA electronic annotation

Genes annotated directly (3):
- W02H5.8 (Triokinase/FMN cyclase): involved in, IBA
- R11F4.1 (putative glycerol kinase): involved in, IEA
- gpdh-3 (putative glycerol-3-phosphate dehydrogenase, mitochondrial): involved in, IEA
